Organism: Xenopus tropicalis
Source: Gene Ontology annotations
Aspect: biological process
Evidence codes: IBA biological aspect of ancestor

Genes annotated directly (1):
- add1 (adducin 1): involved in, IBA

GO term: positive regulation of adherens junction organization
Any process that activates or increases the frequency, rate or extent of adherens junction organization.
Identifier: GO:1903393
Synonyms: positive regulation of adherens junction assembly and maintenance; positive regulation of adherens junction organisation; up regulation of adherens junction assembly and maintenance; up regulation of adherens junction organisation; up regulation of adherens junction organization; up-regulation of adherens junction assembly and maintenance
Parent terms: is a positive regulation of cellular component organization; is a regulation of adherens junction organization
Regulates: positively regulates adherens junction organization
